Gene set: Episodic ataxia
Species: Homo sapiens
Database: Enrichr library Rare Diseases GeneRIF Gene Lists
Set type: genes associated with a disease
Resource: https://www.ncbi.nlm.nih.gov/gene/about-generif

Genes (26):
ANO10, CACNA1A, CACNB4, COCH, DARS2, FGF14, GBA2, KCNA1, KCNA2, KCNA4, KCNQ2, MT-ATP6, MYO7A, NFIX, PNKD, POU4F3, PRRT2, RNF138, SCN2A, SLC1A1, SLC1A3, SLC2A1, SYT14, TGM6, TRPC3,
UBR4
